sympathetic ganglion development
Sus scrofa, Gene Ontology annotations

The process whose specific outcome is the progression of a sympathetic ganglion over time, from its formation to the mature structure.

Identifier: GO:0061549
Parent terms: is a ganglion development; part of sympathetic nervous system development
Aspect: biological process
Evidence codes: IEA electronic annotation

Genes annotated directly: involved in, IEA (8):
CTNNB1, NRP1, SEMA3F, INSM1, NRP2, ASCL1, PHOX2B, FZD3
